# PMC8408228-41598 2021 96870 MOESM5 ESM.xlsx-CPSS2 0 - T3 down-Gene Symbol

Organism: Homo sapiens
Source: Enrichr library Rummagene signatures
Set type: gene sets mined from supplementary tables of open-access papers
Resource: https://rummagene.com/

Labelled down (29):
- MARK1 (microtubule affinity regulating kinase 1)
- PHF20L1 (PHD finger protein 20 like 1)
- ARHGAP5 (Rho GTPase activating protein 5)
- TOB1 (transducer of ERBB2, 1)
- COPS7B (COP9 signalosome subunit 7B)
- SNRPD1 (small nuclear ribonucleoprotein D1 polypeptide)
- HAT1 (histone acetyltransferase 1)
- BTAF1 (B-TFIID TATA-box binding protein associated factor 1)
- ARID4B (AT-rich interaction domain 4B)
- PIK3R1 (phosphoinositide-3-kinase regulatory subunit 1)
- DLX3 (distal-less homeobox 3)
- CREBRF (CREB3 regulatory factor)
- FOXO1 (forkhead box O1)
- ABHD17B (abhydrolase domain containing 17B, depalmitoylase)
- PLAGL2 (PLAG1 like zinc finger 2)
- DENND2B (DENN domain containing 2B)
- STK26 (serine/threonine kinase 26)
- UBE2E1 (ubiquitin conjugating enzyme E2 E1)
- DCC (DCC netrin 1 receptor)
- NRCAM (neuronal cell adhesion molecule)
- SP5 (Sp5 transcription factor)
- NEUROD6 (neuronal differentiation 6)
- SLC10A7 (solute carrier family 10 member 7)
- ATXN7L3 (ataxin 7 like 3)
- ITGA9 (integrin subunit alpha 9)
- PTPN12 (protein tyrosine phosphatase non-receptor type 12)
- CTDSPL2 (CTD small phosphatase like 2)
- CADM1 (cell adhesion molecule 1)
- SLC12A5 (solute carrier family 12 member 5)

Study: PMC8408228
